microRNA set: IL-2 Signaling Pathway
Species: Homo sapiens
Database: miEAA, miRPathDB WikiPathways mature

microRNAs (91):
- hsa-miR-6838-5p
- hsa-miR-1268b
- hsa-miR-15a-5p
- hsa-miR-182-5p
- hsa-miR-196b-3p
- hsa-miR-448
- hsa-miR-550a-3p
- hsa-miR-5581-3p
- hsa-miR-146a-5p
- hsa-miR-376c-3p
- hsa-miR-4632-3p
- hsa-miR-365a-3p
- hsa-miR-34a-5p
- hsa-miR-429
- hsa-miR-455-5p
- hsa-miR-5089-3p
- hsa-miR-196b-5p
- hsa-miR-1255b-5p
- hsa-miR-4720-3p
- hsa-miR-200a-3p
- hsa-miR-6813-5p
- hsa-miR-223-3p
- hsa-miR-16-5p
- hsa-miR-3927-5p
- hsa-miR-9-3p
- hsa-miR-340-5p
- hsa-miR-1268a
- hsa-miR-4643
- hsa-miR-6859-3p
- hsa-miR-3134
- hsa-miR-6808-3p
- hsa-miR-6834-5p
- hsa-miR-494-3p
- hsa-miR-424-5p
- hsa-miR-449a
- hsa-miR-708-5p
- hsa-miR-182-3p
- hsa-miR-126-3p
- hsa-miR-451a
- hsa-miR-3157-3p
- hsa-miR-203a-5p
- hsa-miR-98-5p
- hsa-miR-29c-3p
- hsa-miR-200b-3p
- hsa-miR-4275
- hsa-miR-206
- hsa-miR-23a-3p
- hsa-miR-371b-3p
- hsa-miR-135a-5p
- hsa-miR-125b-5p
- hsa-miR-29b-1-5p
- hsa-miR-4804-3p
- hsa-miR-34a-3p
- hsa-miR-1255a
- hsa-miR-19a-3p
- hsa-miR-15b-5p
- hsa-miR-585-3p
- hsa-miR-29b-3p
- hsa-miR-155-5p
- hsa-miR-323a-3p
- hsa-miR-3157-5p
- hsa-miR-497-5p
- hsa-miR-34c-5p
- hsa-miR-143-3p
- hsa-miR-584-5p
- hsa-miR-200c-3p
- hsa-miR-4312
- hsa-miR-4691-3p
- hsa-miR-6846-3p
- hsa-miR-195-5p
- hsa-miR-148a-3p
- hsa-miR-8083
- hsa-miR-221-3p
- hsa-miR-181a-5p
- hsa-miR-203a-3p
- hsa-miR-139-5p
- hsa-miR-378a-3p
- hsa-miR-541-5p
- hsa-miR-92a-1-5p
- hsa-miR-7973
- hsa-miR-125a-5p
- hsa-miR-96-5p
- hsa-miR-7-5p
- hsa-miR-145-5p
- hsa-miR-218-1-3p
- hsa-miR-184
- hsa-miR-30c-5p
- hsa-let-7a-5p
- hsa-miR-23b-3p
- hsa-miR-29a-3p
- hsa-miR-487a-3p
